microRNA set: autophagosome-endosome fusion (GO:0061910)
Species: Homo sapiens
Database: miEAA, GO Annotations indirect mature

microRNAs (23):
- hsa-miR-1257
- hsa-miR-1296-5p
- hsa-miR-1915-3p
- hsa-miR-2909
- hsa-miR-30a-5p
- hsa-miR-30b-5p
- hsa-miR-30c-5p
- hsa-miR-30d-5p
- hsa-miR-30e-5p
- hsa-miR-335-5p
- hsa-miR-4253
- hsa-miR-4436b-3p
- hsa-miR-4632-5p
- hsa-miR-4726-3p
- hsa-miR-4761-3p
- hsa-miR-6716-5p
- hsa-miR-6735-5p
- hsa-miR-6764-5p
- hsa-miR-6840-3p
- hsa-miR-6862-5p
- hsa-miR-6879-5p
- hsa-miR-7113-5p
- hsa-miR-7843-5p
